Set: larva
Species: Homo sapiens
Database: Harmonizome dataset TISSUES Text-mining Tissue Protein Expression Evidence Scores
Description: 1: The immature, wingless, and often wormlike feeding form that hatches from the egg of many insects, alters chiefly in size while passing through several molts, and is finally transformed into a pupa or chrysalis from which the adult emerges. 2: The early form of an animal (as a frog or sea urchin) that at birth or hatching is fundamentally unlike its parent and must metamorphose before assuming the adult characters. (BRENDA Tissue and Enzyme Source Ontology, BTO_0000707)
Set type: tissue
Association: protein-tissue associations from automated text-mining of biomedical literature
Measurement: association by text-mining

Genes (1617):
LGALS4, NOTUM, EPGN, NOTCH1, PIGY, FRY, NPS, HSPA4, TXNRD2, PTCH1, ACHE, MNX1, CTSL, HPGDS, RHO, ADSL, INS, CTRL, TREH, LXN, DNAH8, TIMELESS, CAT, LAP3, ALPP,
CD79A, GSTA2, SOD2, SERPINB1, GSTA1, GSTA3, BOLL, GSTA4, CYP20A1, NUMB, DDC, AGAP2, PAX6, MGAM, PARVA, TECTA, H3-3B, H3-3A, YAP1, H3-7, NUMBL, ANPEP, ALPG, ALPL, HOXA9,
TPM1, TYR, BMP4, TMEM132D, GHDC, SHH, MMP11, STRBP, HSP90AA1, ALB, SMO, INSR, PRL, GLB1, MT-ATP8, SOX14, DECR1, ACP3, THRB, SPAG1, USP9X, BCHE, GPR148, TUBA1A, TH,
EEF1A1P6, ZW10, PGD, FTH1, REL, ALX1, MRPS10, PGLYRP1, ULK1, MDH1, STAB2, CSN1S1, FTL, MDH2, AOX1, PPP1R12A, STYXL2, MAPK8, COLQ, EEF1A1, MECOM, IL5, PRKN, WNT1, MRPL55,
KLF10, CTSB, TES, RGMB, RBM4, LYZ, FOXN3, CST4, MRPS18B, FGF1, THRSP, GUK1, MSL2, CALM3, CALM2, CALM1, GPI, MOCOS, CHRD, GPX5, GPX4, PIWIL1, HSPD1, RHEB, RPS6KB1,
CD4, CRH, VPS25, MRPL34, GPX1, TSHB, GSR, POMC, FN1, SIX3, KLK11, SCP2, EGFR, LGALS3BP, KLF9, TSPO, TTR, PCNA, ELAVL4, GAPDH, GAST, DCAF7, MRPL43, DMRT1, RAB32,
DIO3, NELFCD, RRM2, IGF1, XDH, KDR, GPT, TBX6, SPTB, GOT2, LIN52, PIF1, PRDX5, KRTAP19-3, SMARCA2, SKIC8, DIO2, SPAST, OTX2, DUSP29, NOG, TIMM50, JUN, MED13, CRY1,
GSTM2, RPS15, HSPA8, TGFB1, FOXN2, RPA4, TXN, USP1, INTS8, ACO2, IDH2, DDX19B, CORT, LRRN1, GABARAP, NPY, G6PD, NME4, RPS6, NSF, ASIC2, CSF2RA, GLYATL1, MORN4, RPL24,
MYOD1, LATS1, SLC4A11, ANKMY2, TAC1, NKX2-1, ELAC1, BTK, AK2, A1BG, CHAT, MYBPHL, MSTN, CBX5, PPFIA3, TACSTD2, CTSF, PKM, SPATS2L, SP5, ORC3, ZNF112, RARA, SLC35B1, SST,
TM9SF4, CUL1, ACAA1, SRF, DLG1, CTSD, CS, CCK, HMGB3, LOX, TM9SF2, MRC1, DDX20, TBP, MIRLET7C, TMOD4, CUL3, THRA, NME2, MYEF2, UBR3, INCENP, BMP2, TRDMT1, RRM1,
SP140, EEF2, SAV1, ME1, EPB41, ANK1, OTOG, MYO1B, TRNT1, FOXP2, NME3, ELOVL6, POLI, EIF1, MSN, PYGB, PYGL, PPA1, MRPS2, RING1, ORMDL2, CACTIN, PYGM, ZCCHC7, ORC2,
PWP2, AHR, BACE1, PPY, P4HB, SMARCA4, NME1, PEX3, UBR5, MTX1, OTC, FIBP, ATP11A, CTSS, PRC1, ERC1, G6PC1, DNAJC5, OTP, PLRG1, PPFIA1, ATP6V1A, FRG1, MYB, CASP3,
DLD, ELAPOR2, CLK1, FABP9, OVCH1, HTT, G2E3, KMT2A, APOE, DBI, MYH6, PAX3, SOX3, WRNIP1, BPNT1, RAB8A, ACTG1, ARG1, H4C3, H4C2, H4C1, H4C6, H4C5, H4C4, H4C12,
H4C11, H4C9, H4C8, H4C15, DUT, H4C14, H4C13, H4C16, CDK1, ITFG1, TYRO3, RHBG, MLC1, ME2, EBF1, SLAMF9, ACTB, PTF1A, SHROOM4, ISL1, LCN9, RDX, CHMP4A, HNRNPDL, HSPB8,
RHOA, PCSK2, CDC26, ITGA2, RBM28, MCM3, ATG3, MSX1, CLOCK, PMPCB, NUBPL, NGDN, DDX4, RNF123, RRAGB, TM9SF1, CALR, SRCIN1, DEFB107B, SAE1, DSPP, PABPC1, SIM2, GCSAM, EML1,
MXD1, NEUROD1, PTEN, ELP3, CHMP4B, PPP4R2, HNRNPC, SETD1A, LSM4, RPL8, GUSB, DNAH9, INTS9, ADCY2, BRWD3, FMN1, EIF4E, GNRH1, SAG, USP2, PAH, POLD1, KDM1A, KIF1A, ATL1,
ATG101, GALM, ESR1, ATP6V0A1, ORMDL1, EPX, NAALAD2, TUBA4A, YJU2B, RBBP9, ZSWIM2, YWHAE, THBS4, ENOX1, PFN4, MCM4, ELAVL3, DYNC1H1, CCDC85B, CIDEA, ME3, ZHX2, MMP19, CBLIF, CHRNA4,
ELAPOR1, DNAJA3, DDX47, GFER, MMP8, NRL, KLHL25, GFRAL, BMP1, SIX1, INTS5, WIPI1, CTSC, UNC119, CDK8, STK17A, DTL, GZMM, STRN3, MYF5, CPPED1, BUB1, TF, CDK2, TPO,
FOXI1, PDE6C, MRS2, PLBD2, DNASE1L3, PTCHD3, WNT3, TUBA3D, PPIG, MIXL1, MFF, DDX18, SPPL3, RAB1A, MED26, AFTPH, PYY, CIC, TBX20, MUC3A, SLITRK1, APOL3, SH3GL2, CSRNP1, SLC24A1,
SIRT3, ASPA, GOT1, CSNK2A1, IL4, NPFFR2, MYL12A, ALLC, PFN2, FOXJ2, SPRY1, HHAT, CAMK2G, MAP1B, TADA2A, ING2, FOXR1, CIAPIN1, PRRC2A, SNX18, PROX2, POLR2I, CPAP, TUBA3C, PFN1,
AKT1, EYA1, GLI3, PPFIBP1, TESK1, CATSPER1, GCOM1, SURF4, CDH2, MN1, DOK7, RPS18P12, CHD1, SH3RF1, DNM2, TSC2, ATP12A, FOXM1, PSMD4, COPS2, PRPF19, CRYL1, ATP4A, LMLN, RPS18,
FGF8, KRT81, AGO2, PCDH11Y, DNAJB1, DNAH5, HPS5, GLUL, LGALS7, SEPTIN5, SMG6, SARS1, H2AC20, TRIT1, NOC3L, IYD, H2AC18, H2AC19, RNF25, PKLR, B3GAT1, RPTOR, TFEB, NR3C1, BSX,
STX1A, ARL8A, SAR1A, SYNCRIP, FBXO17, HNMT, IARS1, PCDH11X, LRWD1, CCNJ, KMT2B, CALB2, CDC45, DMRTA2, H2BC21, MMP1, SOX9, GSS, GRINA, ST13, TRPV6, MTREX, BTNL2, CRYGS, IPO7,
GHITM, STK38, GCG, TPH1, PREP, SKP1, GRP, FDPS, HSD17B6, ETS1, AR, GTPBP2, PHF10, RPS21, IL2, ADCYAP1, TMTC1, DICER1, PGLYRP2, DYNC2LI1, C3, FOXB2, H2AZ2, IFITM2, VPS35,
BANF1, C1R, MLF2, RAB30, GRN, FOXN4, RAC3, SLC5A8, TXN2, RPL7, PRDX6, MRGPRE, DBX1, MLF1, RAC1, KDM5A, PROCR, LIN9, SULF1, FGFR2, RYR1, UBP1, CES1, TPM2, CHIA,
COX5A, SELENOS, GYS2, IL10, PAX7, SRC, B4GALT7, F2, ASL, CA8, DNMBP, TRIP4, HNF4A, AMPH, RPL36, DHFR, CRYBB1, LHX1, TRIM37, ANKRD27, CTSE, PAXIP1, DNTT, SIRT5, FURIN,
MYL3, SHPK, SORD, IGF1R, RPS28, LLGL1, TSC1, RICTOR, EIF4E3, BECN1, EVL, SERPINB10, ING3, SIRT7, RUNX1, DOCK1, PARD3, ADAD1, ELAVL2, CPAMD8, SDC2, RPL18, SPG7, CDH1, ADH5,
NBPF10, RARG, MCM8, SPIB, PCMT1, NYX, TUBA1C, BLMH, COQ4, DVL2, GALNT15, MED12, NDUFA13, PITX2, PCDHA10, SPEN, KMO, ABRA, SIRT4, SETD7, EN2, SMCP, HSD3B1, RPS2, MPPED2,
H3C13, H3C14, H3C15, RPL13A, ANAPC10, STON2, SLC5A11, ODC1, LHX3, AXIN1, EIF5B, PAM, PRSS1, RASGEF1B, TNNT2, RTP1, MICAL2, MAPT, PINX1, FAR2, MMP10, SLC25A27, GTPBP6, FOS, MAPK15,
CBL, CREBBP, HAMP, SNIP1, STT3A, FAM215A, MBNL1, APAF1, OPN4, RBM15, TGM1, LIN54, WNT8A, MGAT5, SMN2, B3GALT6, EPHX2, CHMP2A, PSMD10, ATP6V0B, DIS3, SFI1, SP8, RPL12, ATG12,
TAF10, PIMREG, IGBP1, PROK2, ANKRD42, HLA-B, RAD21, SUOX, FBLL1, CCDC112, FOXL2, GALNT12, SNX9, POR, NEFM, SCG5, CD44, GDF5, L3MBTL1, WNT3A, CD300E, CCDC88A, COPG2, RHAG, GH1,
GLI1, SPC24, NCAM1, UBQLN3, LRP6, HOXA2, TRH, MORF4, FGF2, ARR3, RNASEH2A, CDH4, TRIP11, RAG1, EIF4H, ACE, CRX, SULT1E1, GFUS, GRIP2, TCN2, RAB4B, SUB1, PROX1, GAPDHS,
ROBO2, BUB3, MECR, SIRT2, DBX2, TECR, NPM3, DLL3, XRCC5, NFYB, STAR, MUC2, TSR2, DCTN1, SCG3, RFNG, F10, PICK1, MYBL2, CYP2B6, PAX2, PPP4C, LGMN, BRWD1, DEGS2,
BMPER, CPB1, MYL7, BIRC8, IFT140, TJP1, GAD1, RAC2, SDF2, PVALB, UNC50, DNAJB4, SIRT6, PPP1CA, VPS33A, MRAP2, FOXI2, LOXL1, IGLV3-19, RBFOX1, ATG5, GHR, TBX2, PDIA3, MACF1,
TG, GYS1, NIPSNAP1, PGC, FJX1, DSCAML1, VBP1, SRRM1, CTSV, DDX52, CDC42, MLN, DAG1, DSCR8, CLK3, UBE2H, SNX3, VSX2, SIAE, EN1, LEP, NT5E, PI4K2A, RPL7P32, PGAM2,
NEDD1, UPF1, SCD, CENPV, ALDH1A2, XCL2, LGALS1, RET, RPL6, DNAH14, DNAH12, ZFP36, SLC18A3, XYLT1, TNC, NXPH1, DLL1, FKBP10, SMN1, MCF2L, LHX2, CPA6, NDUFA5, CSPP1, EBNA1BP2,
PSMB7, PDHA1, MNS1, STYX, VILL, GPHRB, IGSF11, CYTIP, FUCA1, PDE6B, TARDBP, RRN3, TRDN, MBOAT7, TPT1, LBR, MMP9, PIK3R4, MOB2, ACOX1, SLC5A5, MYRF, MSH6, RPL3, CA2,
TYMS, CBX1, KAZN, RAP2B, DROSHA, SGTA, RAB1B, MCM7, PGAM1, ZFHX3, ANLN, CDC27, PIK3C2A, LPO, ATG7, PRELID1, ARF3, SOD1, SERPINE2, MAPK9, SH3BP5, RLBP1, NKX6-3, ASS1, LRG1,
NAXE, PEX16, NRN1, DES, ASPH, BPGM, RALGDS, CDIPT, ITLN2, NDN, ZFP64, AKR7A2, TBX4, SEPTIN10, GPHRA, DACH1, CCT7, HM13, OPN3, RPS29, WNT8B, PLA2G1B, SCN8A, BDNF, PAX1,
MYOG, HOOK1, TAGLN3, RAD50, DUSP6, NTSR1, DAO, FUT3, ARG2, IFT80, PELI1, ASXL1, SLC9A3, POLR2G, SOCS5, KCTD12, LINC00207, DHRS3, PARD6A, NR5A1, RFX6, LAMB2, OTOP1, MALL, BAIAP2,
PRMT2, NUP107, LGALS14, ANAPC4, BTAF1, LMX1B, UBA2, CCNY, DPYSL3, MPI, CD1E, PSG2, SCO2, XBP1, ASPN, EMP2, PGRMC2, RPL37, HSBP1, NDUFV2, BOC, PSMA2, RALB, ATG4C, MAP2K3,
RPSA, PTDSS1, MAEA, DDO, ALDOC, ALDOB, PTS, SIN3A, IL17RB, SERPINA3, ALDOA, PTPRN2, TJP2, TALDO1, LSR, CBX3, STAU1, LGALS3, BAP1, C5, MFN2, ARHGAP18, KLHL2, MGAT4C, STARD13,
CCL26, IL31, CLSTN1, DDB2, ACBD3, CCL11, EPRS1, CCL22, NFYA, CTRB2, FZD2, CTRB1, EIF4B, PRSS12, DDX5, MRE11, POMGNT1, SLC35B2, WDHD1, ILF2, PTGFR, MFN1, SLAMF1, CCL24, SHE,
STK25, PRPS2, LIG1, MRPL13, KDM1B, CYB5A, APRT, PFDN5, MKKS, ACSL3, PAFAH1B1, BIRC3, LGI3, BTRC, COX8A, PRPS1, CILK1, GM2A, COL6A3, ACSL4, GSTM4, MED28, AUTS2, PFKM, CRMP1,
GNRHR2, CLPX, ARC, TARS2, NR2C2, RFXANK, STX5, CNGA1, ELOA, NDC1, SALL1, METAP2, ACOT13, NPC2, BRD1, LST1, SDHA, TBX22, MAP3K20, ITM2B, WTAP, CROCC, APLF, PPP1R7, ANAPC5,
NRF1, RAB3B, ETFA, GTF2H4, RIPK4, ANAPC11, APBA2, GPD1L, TUBB, RFX2, BYSL, ZC3HC1, SEMA4A, DFFB, EZR, PLK2, RASD1, SLAMF6, AQP1, ELAC2, DOCK4, CST1, RAN, ENTPD3, PANK2,
NPC1, MDC1, GEN1, NCR3, DOCK3, CARM1, AADACL3, ARTN, RPA1, SNX1, CLINT1, GNB1, SLK, TGFBR3, RAF1, EIF2AK4, CDCA8, TUBE1, STIL, ELOC, DIAPH2, MYO6, TRIM15, TRIM10, LPP,
FBF1, KYAT1, RYBP, THEM5, MPP3, FDX1, AK1, PEX1, GMNN, TSN, DAP, DOCK11, RPL32, IDH3G, PLEC, IMPACT, BRD3, TSG101, TRIM26, SKAP2, IGLV3-9, IDH3A, MYO1D, TNNT3, MAPKAPK2,
CUX2, DRG2, PRSS3, ZNF224, CDK7, HNRNPK, SON, CPD, IDH3B, SRR, GRHL1, AGR3, PEX2, ESYT1, SHROOM2, TOM1, ING1, SFRP2, UAP1, NMU, TPR, HOXA11, ING5, DEFB103A, SETD2,
SRPX2, HOXA13, FAT4, CYCS, MAD2L2, NNT, SEC23A, RBMXL1, UBE2A, KCTD15, USF2, PLAGL2, DYNLL1, GNRH2, TNFRSF25, FLNA, SGCB, GSTM3, HSD17B1, GABARAPL1, PHF20, CES2, SP7, NLK, FZD3,
ARPP21, MYH9, MEIS2, DYNC1I2, GNLY, FOXG1, SNHG12, ENTPD1, TMEM245, TFEC, IRX2, PHLPP1, RALA, APH1A, LRCH4, SHROOM3, TRIB1, REM2, PATJ, CHN1, ROR2, DEFB103B, FBRS, BBS1, PTBP1,
DOCK2, ACTC1, PHEX, MUSK, SCAP, RBMX, ST6GALNAC1, FOXB1, MUSTN1, NKX6-2, RXRG, CRLF1, TUB, IRX1, PFKFB4, ARHGEF7, NADK, CENPE, FEV, WNT2B, RD3, DOCK5, SHKBP1, DLST, EIF4G1,
NPTX1, SPTLC2, BLOC1S2, SLC9A2, RETNLB, SLC9A9, UCN3, STK3, RAB3A, GPR83, PLK1, CSTA, HNRNPU, OLIG3, LIX1, MCM5, STAT6, YWHAG, UBE2N, VAX2, SLC25A16, ADAM10, HAGH, KRT86, FKRP,
SIX2, DYRK1A, BRMS1L, UCN2, SETDB1, ADCYAP1R1, PTDSS2, ZMPSTE24, VHL, PHB2, ERN1, RP9, PTPRD, HK1, KDM6A, CAND2, TYRP1, PTPN12, CNBP, TGFBR1, TARS1, SMAD9, TMX1, SERPINB3, CCL17,
BACE2, EXT2, CPEB1, FZD6, PRPH2, EFEMP1, PAPSS2, STIM2, UROD, PLG, PLIN3, HAND1, SLC9A5, XRCC6, CD3E, RRAS, SLC9A6, GYG1, GET4, STK26, SOX2, NF2, UGP2, FGF9, NEFH,
HOXA4, IRX3, VAX1, WNT6, PEG10, QKI, C12orf57, PFKFB1, CDO1, AASDHPPT, AGO1, WIPF2, SHMT1, SMARCE1, FH, ATF6, THBS3, GLYAT, SLC2A3, BCS1L, HSPB7, CRHR2, DAAM1, ZBTB20, TSKU,
CTSA, NCOR1, LFNG, PCBP2, NMT1, IFNG, GGT1, KIRREL1, PAPSS1, BCOR, TENM1, MARK3, NR2E1, LDLRAD4, RTN1, CFL1, WDR5, ACKR1, PPIF, SOX13, FERMT1, EOMES, PTPN11, LMX1A, UCN,
HMBS, TERF1, DCLK3, GMPS, PCSK6, RAP1A, SCNN1A, NTN1, KCNB2, FOXD2, CUX1, DLG3, NEXN, PARK7, ARX, FGF10, PNMA2, AFDN, CD86, STAT1, PRKDC, OXT, USH2A, LY75, CSNK2B,
HMGCR, CD19, GAN, CNTNAP1, UPP1, KCNK18, PDSS1, HPRT1, CA6, CCL18, HSF1, ZFP36L1, DKK1, PYCR1, HLA-DPB1, H1-2, AURKA, SPRY2, H1-0, CCNC, LBX1, PRP4K, PODXL, SPDEF, TNFRSF14,
PFKFB2, SOX17, MAT2A, SERPINB6, TLK1, ACOT7, ZIC3, EXTL3, HLA-DRB1, XPA, SCARB1, GPANK1, CDON, LDHC, AQP6, EIF4G2, GOLPH3, STOM, BMI1, FERMT3, PNMT, DDB1, HLA-DMA, WIF1, AQP2,
UBIAD1, BARX1, CCL13, NAA50, STK4, SLC9A1, UGDH, TSPAN8, UMOD, ADAR, CDC6, GRK1, COL1A2, MAT1A, TRAF1, RUNX3, PCK2, LIG4, CLEC10A, GNRHR, SNAI2, MIER1, LORICRIN, LARGE1, MGP,
CCL5, MAP4K5, HTRA1, SMPD1, CKAP5, GSN, NT5C, PRKD3, ATIC, PCK1, KCNJ12, H2AC14, H2AC7, HTRA2, H2AC12, NHERF1, PLK4, H2AJ, PIK3CB, MACROH2A2, AHRR, MECP2, H2AC17, H2AB1, LRPAP1,
FGF20, H2AB2, XCL1, EPHB3, H2AC11, FZD5, MANBA, FSHR, H2AC8, H2AC4, FZD9, PPL, CNOT1, TAPBP, DCAF1, GRIN2A, FST, HGS, TMBIM4, DVL1, NCOA3, PRKAR1A, TPRG1L, ANOS1, HSD17B1P1,
CTNNB1, TP63, MACROH2A1, WNT10B, EXT1, IL12B, MMP2, CARD17P, CLIC1, PPP1CB, CTBP1, ALAD, CCL7, AKAP13, PPT1, NDUFB11, CAST, TPM3, CLEC3A, SALL4, SOX18, GSK3B, CTSH, PAX8, CDK5,
SKI, CDX1, SNCA, PSAT1, PI3, LIG3, TST, FHL1, WNT7A, ARF1, FZD1, PPP2CB, MYLK, HTR3A, GIPC1, PBX1, S100B
